Gene set: u4/u6 snrnp
Species: Homo sapiens
Database: Harmonizome dataset COMPARTMENTS Text-mining Protein Localization Evidence Scores
Description: A ribonucleoprotein complex that contains base-paired U4 and U6 small nuclear RNAs. (Gene Ontology, GO_0071001)
Set type: cellular component
Association: protein-cellular component associations from automated text-mining of biomedical literature
Measurement: association by text-mining

Genes (17):
PRPF3 SART3 PPIH PRPF19 PRPF31 PRPF6 EFTUD2 NOP56 NOP58 CBS COIL CDC5L RUVBL2 SSB CSNK2A1 SUCLG2 FBLL1
